# ERBB2 signaling pathway

Organism: Gallus gallus
Source: Gene Ontology annotations
Aspect: biological process
Evidence codes: IBA biological aspect of ancestor; IEA electronic annotation

The series of molecular signals initiated by binding of a ligand to the tyrosine kinase receptor ERBB2 on the surface of a cell. The pathway ends with regulation of a downstream cellular process, e.g. transcription. ERBB2 receptors are themselves unable to bind to ligands, but act as a signal-amplifying tyrosine kinase within a heterodimeric pair.

Genes annotated directly (2):
- CPNE3 (copine 3): involved in, IBA; IEA
- PTPRR (protein tyrosine phosphatase, receptor type R): involved in, IEA

Further genes annotated to more specific terms (14):
- A0A8V0ZUU8
- EGF (epidermal growth factor)
- EGFR (epidermal growth factor receptor)
- ERBB2 (erb-b2 receptor tyrosine kinase 2)
- ERBB3 (erb-b2 receptor tyrosine kinase 3)
- ERBB4 (erb-b2 receptor tyrosine kinase 4)
- EREG (epiregulin)
- HBEGF (heparin binding EGF like growth factor)
- MAP2K1 (mitogen-activated protein kinase kinase 1)
- MAPK3 (mitogen-activated protein kinase 3)
- MYOC (myocilin)
- NRG1 (neuregulin 1)
- RAF1 (Raf-1 proto-oncogene, serine/threonine kinase)
- TGFA (transforming growth factor alpha)

Identifier: GO:0038128
Synonyms: ERBB2 signalling pathway; HER2 signaling pathway; NEU signaling; receptor tyrosine-protein kinase erbB-2 signaling pathway
Parent terms: is a ERBB signaling pathway
Child terms with annotated genes: ERBB2-ERBB3 signaling pathway (8); ERBB2-EGFR signaling pathway (6); ERBB2-ERBB4 signaling pathway (5)
